Disease: developmental and epileptic encephalopathy 74
Species: Caenorhabditis elegans
Database: Alliance of Genome Resources disease annotations
Description: A developmental and epileptic encephalopathy characterized by onset in the first months of life of refractory seizures and severe global developmental delay with hypotonia, severe motor impairment, roving eye movements, and absent language that has material basis in heterozygous mutation in the GABRG2 gene on chromosome 5q34.
Identifier: DOID:0112210
Synonyms: DEE74; early infantile epileptic encephalopathy 74; EIEE74
Parent terms: is a early infantile epileptic encephalopathy; is a autosomal dominant disease; is a developmental and epileptic encephalopathy
Evidence codes: IEA electronic annotation

Associated genes (1):
- lgc-37 (Ligand-Gated ion Channel): implicated via orthology, IEA based on GABRG2 (Hsa)
